# ciliary membrane

Organism: Mus musculus
Source: Gene Ontology annotations
Aspect: cellular component
Evidence codes: IBA biological aspect of ancestor; IDA direct assay; IEA electronic annotation; IMP mutant phenotype; ISO sequence orthology; ISS sequence or structural similarity; TAS traceable author statement

The portion of the plasma membrane surrounding a cilium.

Genes annotated directly (35):
- Adcy3 (adenylate cyclase 3): located in, IDA (part of olfactory epithelial cell) PMID:28053034; IEA
- Arl13a (ADP-ribosylation factor-like 13A): is active in, IBA
- Arl13b (ADP-ribosylation factor-like 13B): is active in, IBA | located in, IDA PMID:21976698; IDA PMID:23817546; IDA PMID:27727273; IDA PMID:29038301; 1 more
- Bbip1 (BBSome interacting protein 1): is active in, IBA | located in, IEA; ISO
- Cask (calcium/calmodulin dependent serine protein kinase): located in, ISO
- Cd24a (CD24a antigen): located in, IDA (part of ependymal cell) PMID:11978835
- Ceacam1 (CEA cell adhesion molecule 1): located in, IDA PMID:22179047
- Cltb (clathrin light chain B): located in, IDA (part of pigmented ciliary epithelial cell; part of pigmented retinal epithelium) PMID:20427320
- Cnga2 (cyclic nucleotide gated channel alpha 2): located in, IDA (part of olfactory epithelial cell) PMID:28053034; IEA
- Efcab7 (EF-hand calcium binding domain 7): is active in, IBA | located in, IDA PMID:24582806; IEA
- Eps15 (EGFR pathway substrate 15): located in, IDA (part of pigmented ciliary epithelial cell; part of pigmented retinal epithelium) PMID:20427320
- Evc (EvC ciliary complex subunit 1): is active in, IBA | located in, IDA PMID:24582806; TAS; IEA
- Evc2 (EvC ciliary complex subunit 2): is active in, IBA | located in, IDA PMID:24582806; TAS; IEA
- Gpi1 (glucose-6-phosphate isomerase 1): located in, IDA PMID:22179047
- Gpr157 (G protein-coupled receptor 157): located in, IDA PMID:27142930; IEA
- Gpr45 (G protein-coupled receptor 45): is active in, IMP PMID:40472089 | located in, IEA
- Gpr88 (G-protein coupled receptor 88): located in, ISS; IEA; ISO
- Ift46 (intraflagellar transport 46): located in, ISO PMID:17312020
- Iqce (IQ motif containing E): located in, IDA PMID:24582806; IEA
- Mchr1 (melanin-concentrating hormone receptor 1): located in, IDA (part of central nervous system neuron) PMID:22139371
- Mosmo (modulator of smoothened): is active in, IBA | located in, IDA PMID:29290584; IEA
- Pkd1l1 (polycystic kidney disease 1 like 1): located in, ISS; IEA; ISO
- Pkd2 (polycystin 2, transient receptor potential cation channel): located in, IMP PMID:27760766; IEA
- Rab8a (RAB8A, member RAS oncogene family): located in, IDA PMID:29038301
- Scnn1a (sodium channel, nonvoltage-gated 1 alpha): located in, ISS; IEA; ISO
- Septin2 (septin 2): located in, IDA PMID:20558667; IEA
- Shank2 (SH3 and multiple ankyrin repeat domains 2): located in, ISS; ISO
- Shank3 (SH3 and multiple ankyrin repeat domains 3): located in, ISS; ISO
- Slc9c1 (solute carrier family 9, subfamily C (Na+-transporting carboxylic acid decarboxylase), member 1): located in, TAS
- Smo (smoothened, frizzled class receptor): located in, IDA PMID:22179047; TAS; IEA
- Sstr3 (somatostatin receptor 3): located in, IDA PMID:22179047
- Tmem17 (transmembrane protein 17): located in, IDA PMID:22179047; IEA
- Tmem231 (transmembrane protein 231): is active in, IBA | located in, IDA PMID:22179047; IEA
- Tmem67 (transmembrane protein 67): located in, ISO
- Tspear (thrombospondin type laminin G domain and EAR repeats): located in, IDA PMID:22678063

Genes annotated directly: located in, IEA (24):
- Pkd2l1 (polycystic kidney disease 2-like 1)
- Ptch1 (patched 1)
- Ank3 (ankyrin 3, epithelial)
- Umod (uromodulin)
- Gpr37l1 (G protein-coupled receptor 37-like 1)
- Ffar4 (free fatty acid receptor 4)
- Mxra8 (matrix-remodelling associated 8)
- Cngb1 (cyclic nucleotide gated channel beta 1)
- Arl6 (ADP-ribosylation factor-like 6)
- Mc4r (melanocortin 4 receptor)
- Tas2r108 (taste receptor, type 2, member 108)
- Cnga4 (cyclic nucleotide gated channel alpha 4)
- Ehd3 (EH-domain containing 3)
- Tzmp1 (transition zone microprotein 1)
- Micall1 (microtubule associated monooxygenase, calponin and LIM domain containing -like 1)
- Gucy2d (guanylate cyclase 2d)
- Gpr161 (G protein-coupled receptor 161)
- Ehd1 (EH-domain containing 1)
- Txndc15 (thioredoxin domain containing 15)
- Prom2 (prominin 2)
- Cys1 (cystin 1)
- Snap29 (synaptosomal-associated protein 29)
- Ptch2 (patched 2)
- Grk2 (G protein-coupled receptor kinase 2)

Genes annotated directly: located in, IEA; ISO (10):
- Bbs4 (Bardet-Biedl syndrome 4)
- Bbs1 (Bardet-Biedl syndrome 1)
- Bbs9 (Bardet-Biedl syndrome 9)
- Bbs7 (Bardet-Biedl syndrome 7)
- Drd1 (dopamine receptor D1)
- Drd2 (dopamine receptor D2)
- Drd5 (dopamine receptor D5)
- Bbs5 (Bardet-Biedl syndrome 5)
- Ttc8 (tetratricopeptide repeat domain 8)
- Bbs2 (Bardet-Biedl syndrome 2)

Further genes annotated to more specific terms (23):
- Cdhr1 (cadherin-related family member 1)
- Cnga1 (cyclic nucleotide gated channel alpha 1)
- Gnal (guanine nucleotide binding protein, alpha stimulating, olfactory type)
- Gnat2 (G protein subunit alpha transducin 2)
- Gnb1 (guanine nucleotide binding protein (G protein), beta 1)
- Gnb3 (guanine nucleotide binding protein (G protein), beta 3)
- Gngt2 (guanine nucleotide binding protein (G protein), gamma transducing activity polypeptide 2)
- Guca1a (guanylate cyclase activator 1a (retina))
- Gucy2e (guanylate cyclase 2e)
- Gucy2f (guanylate cyclase 2f)
- Opn1mw (opsin 1 (cone pigments), medium-wave-sensitive (color blindness, deutan))
- Opn1sw (opsin 1 (cone pigments), short-wave-sensitive (color blindness, tritan))
- Pde6a (phosphodiesterase 6A, cGMP-specific, rod, alpha)
- Pde6b (phosphodiesterase 6B, cGMP, rod receptor, beta polypeptide)
- Pde6c (phosphodiesterase 6C, cGMP specific, cone, alpha prime)
- Pde6g (phosphodiesterase 6G, cGMP-specific, rod, gamma)
- Pde6h (phosphodiesterase 6H, cGMP-specific, cone, gamma)
- Phlpp2 (PH domain and leucine rich repeat protein phosphatase 2)
- Prcd (photoreceptor disc component)
- Prom1 (prominin 1)
- Prph (peripherin)
- Rho (rhodopsin)
- Rom1 (rod outer segment membrane protein 1)

Identifier: GO:0060170
Synonyms: cilial membrane; cilium membrane
Parent terms: is a cell projection membrane; is a bounding membrane of organelle; part of cilium
Child terms with annotated genes: ciliary pocket membrane (3); photoreceptor outer segment membrane (21); ciliary necklace (2); non-motile cilium membrane (9); cone photoreceptor disc membrane (5)
